# HP_THYROID_AGENESIS

Organism: Homo sapiens
Source: MSigDB 2026.2.Hs, Human Phenotype Ontology

Thyroid agenesis. The congenital absence of the thyroid gland. [https://orcid.org/0000-0002-0736-9199, PMID:2918525]

Members (8):
EPG5 FOXE1 KAT6B NKX2-1 NKX2-5 PAX8 SLC26A4 TSHR

Exact source: HP:0008191
